Phenotype: photoreceptor cell R2
Species: Drosophila melanogaster
Database: FlyBase phenotype annotations (phenotypic class, or the anatomical structure affected)
Description: Outer photoreceptor cell of the adult eye whose rhabdomere is located in the middle of the longer of the two parallel sides of the trapezoid of rhabdomeres in each ommatidium. It has a single axon that projects along a single lamina optic cartridge (Fischbach and Dittrich, 1989; Wolff and Ready, 1993).
Identifier: FBbt:00004215
Synonyms: lamina receptor cell R2; R2
Parent terms: is a outer photoreceptor cell
Child terms with annotated genes: rhabdomere R2 (20)

Genes whose perturbation gives this phenotype (65):
- rdgA (retinal degeneration A): rdgA<3>; rdgA<1> PMID:9183747; rdgA<1>
- Abi (Abelson interacting protein): Abi<Δ20> (third instar larval stage) PMID:21900504
- Nrt (Neurotactin): Nrt<M100> (somatic clone) PMID:9671493
- klar (klarsicht): klar<marb-CD4> PMID:7956836
- Apc (APC-like): Apc<Q8> PMID:9657150
- ben (bendless): ben<1> PMID:8182464
- Cds (CDP-diacylglycerol synthase): Cds<1> PMID:7816135
- msn (misshapen): msn<102> (somatic clone) PMID:10595512
- bif (bifocal): bif<R47> PMID:12467587; bif<EP395> PMID:12467587; bif<R47> PMID:16280124; 2 more
- svp (seven up): svp<1> PMID:11144353
- norpA (no receptor potential A): norpA<P24> PMID:8617767
- eql (equatorial-less): eql<2> (somatic clone) PMID:7796535; eql<2> PMID:7796535
- esc (extra sexcombs): esc<ΔGH> (somatic clone) PMID:9343430
- sli (slit): sli<k04807b> PMID:15525663; sli<k04807b>
- aop (anterior open): aop<yan-1> (ectopic) PMID:10906455; aop<S2382> PMID:8722784; aop<yan-1> PMID:10906455; 2 more
- Moe (Moesin): Moe<G0323> (third instar larval stage) PMID:23544124
- rl (rolled): rl<1> PMID:8124723
- Jra (Jun-related antigen): Jra<S82A.T92A.T107A.hs.sev> PMID:8670899
- egh (egghead): egh<9pp4> PMID:16182276; egh<7> PMID:16182276; egh<3> PMID:16182276
- Rap1 (Rap1 GTPase): Rap1<rvB3> (somatic clone, increased number) PMID:22355117; Rap1<R-1> PMID:1934069
- sbb (scribbler): sbb<04440> PMID:10811916; sbb<k00702> PMID:10811916; sbb<2> (somatic clone) PMID:10804172; 5 more
- Ptp69D (Protein tyrosine phosphatase 69D): Ptp69D<unspecified> PMID:10230791; Ptp69D<H24> (somatic clone) PMID:10648243; Ptp69D<1> (somatic clone) PMID:10230791
- ort (ora transientless): ort<1> PMID:2437266; ort<1> PMID:2004416
- otk (off-track): otk<3> (somatic clone) PMID:15456725
- Ras64B (Ras oncogene at 64B): Ras64B<V12.sev> PMID:1311054
- diva (divagari): diva<2> PMID:7857635; diva<1> PMID:7857635
- Egfr (Epidermal growth factor receptor): Egfr<unspecified> (somatic clone) PMID:12636917; Egfr<03033> (somatic clone) PMID:12636917; Egfr<05351> (somatic clone) PMID:12636917
- ari-1 (ariadne 1): ari-1<3747> (somatic clone) PMID:10880484
- dock (dreadlocks): dock<04723> PMID:9482841; dock<04723> PMID:10595512
- Raf (Raf oncogene): Raf<11> (somatic clone) PMID:12636917; Raf<12> PMID:7859287; Raf<12> PMID:8722784; 3 more
- pnt (pointed): pnt<Δ88> (somatic clone) PMID:12636917
- aos (argos): aos<152> PMID:8812105; aos<Δ6> (somatic clone) PMID:1606617; aos<Δ7> (somatic clone) PMID:1606617; 2 more
- Ras85D (Ras oncogene at 85D): Ras85D<ΔC40B> (somatic clone) PMID:12636917; Ras85D<V12.sev> PMID:1311054; Ras85D<V12.sev.3sE> PMID:1311054
- sens (senseless): sens<E2> (somatic clone) PMID:14711872
- Delta (delta): Delta<RevF10> (somatic clone) PMID:11463374
- wgn (wengen): wgn<22> (third instar larval stage) PMID:23544124
- stg (string): stg<hwy> (ectopic)
- Sema1a (Semaphorin 1a): Sema1a<Δcyto.UAS.Tag:MYC> PMID:16611816; Sema1a<k13702> PMID:15456725
- CSN5 (COP9 signalosome subunit 5): CSN5<quo-1> (somatic clone) PMID:11779478; CSN5<quo-1> PMID:11779478
- ro (rough): ro<sev.PII> (ectopic) PMID:1974228; ro<1> (precursor) PMID:9651479; ro<sev.PI> (ectopic) PMID:1974228; 1 more
- B-H1 (BarH1): B-H1<sev.PH> PMID:9705222
- vid (visual system disorganizer): vid<1> PMID:9226435
- ninaE (neither inactivation nor afterpotential E): ninaE<17> PMID:1608933; ninaE<ΔAsn20> PMID:8038132
- faf (fat facets): faf<BX4> (ectopic) PMID:9431804
- trp (transient receptor potential): trp<P365> PMID:15342118
- N (Notch): N<act.sev> PMID:11114517; N<act.sev> PMID:10028968; N<icd.hs> PMID:11114517
- rdgB (retinal degeneration B): rdgB<2> PMID:9221785; rdgB<su100> PMID:9927463; rdgB<5>; 5 more
- brn (brainiac): brn<l.6P6> PMID:16182276
- fzr (fizzy-related): fzr<x-3> PMID:8885197
- cpy (clumpy): cpy<SM3> PMID:1634999
- spi (spitz): spi<SC1> PMID:7833285; spi<SC1> PMID:9053310; spi<2> PMID:9845371; 6 more
- Sos (Son of sevenless): Sos<x122> PMID:1846090; Sos<34Ea-7> PMID:1846090; Sos<ex63> PMID:1846090
- eddy (eddy): eddy<1> PMID:7857635
- rasp (rasp): rasp<T392> (somatic clone, third instar larval stage) PMID:16459296; rasp<T802> PMID:23902690
- lz (lozenge): lz<Sprite> PMID:11144353; lz<K> PMID:27747375
- CadN (Cadherin-N): CadN<unspecified> (somatic clone) PMID:11683994
- shakB (shaking B): shakB<2> PMID:12177205
- Lar (Leukocyte-antigen-related-like): Lar<451> (somatic clone) PMID:11683994
- limbo (limbo): limbo<1> PMID:7857635
- Dsor1 (Downstream of raf1): Dsor1<XS520> PMID:8722784
- not (non-stop): not<1> PMID:7857635; not<02069> PMID:7857635
- ninaA (neither inactivation nor afterpotential A): ninaA<3> PMID:1913822
- retn (retained): retn<89.GAL4> (somatic clone) PMID:15576402
- Vps4 (Vacuolar protein sorting 4): Vps4<3B1> (somatic clone, third instar larval stage) PMID:25790850
- dac (dachshund): dac<P> PMID:7821215; dac<1> PMID:7821215

Further genes annotated to more specific terms (13):
- ktub (king tubby)
- rdgB::Rnor\Pitpna
- Rab6 (Rab6)
- mbl (muscleblind)
- Cnx99A (Calnexin 99A)
- cno (canoe)
- Su(rdgB)116 (Su(rdgB)116)
- oc (ocelliless)
- Lrpprc2 (Leucine-rich pentatricopeptide repeat containing 2)
- ninaG (ninaG)
- rdgC (retinal degeneration C)
- prom (prominin)
- ttk (tramtrack)
